# autosomal recessive intellectual developmental disorder 43

Organism: Xenopus laevis
Source: Alliance of Genome Resources disease annotations
Evidence codes: IEA electronic annotation

An autosomal recessive intellectual developmental disorder that is characterized by impaired intellectual development, poor language skills, short stature, and dysmorphic features and that has material basis in homozygous mutation in the KIAA1033 gene (WASHC4) on chromosome 12q23. Some patients may have significant motor delays.

Associated genes (2):
- washc4.L (WASH complex subunit 4 L homeolog): implicated via orthology, IEA based on WASHC4 (Hsa)
- washc4.S (WASH complex subunit 4 S homeolog): implicated via orthology, IEA based on WASHC4 (Hsa)

Identifier: DOID:0081207
Synonyms: INTELLECTUAL DISABILITY, AUTOSOMAL RECESSIVE 43; Mental Retardation, Autosomal Recessive 43; MRT43; WASHC4-RELATED CONDITION
Parent terms: is a autosomal recessive intellectual developmental disorder
